Organism: Gallus gallus
Source: miRDB v6.0
Method: targets predicted by MirTarget, scored from 50 to 100; a score above 80 is most likely real

Predicted targets, score 80 to 90 (51):
LOC100858777, STMN1, APBA2, HSF5, PPP2R5A, KLHL31, SKP2, FOXO3, PAQR3, DAZAP1, NMUR2, RDH10, DUSP27, VGLL1, AMMECR1L, CHAC2, NUDT12, LMTK2, ARHGAP5, LOC107052718, GRK7, FGL1B, SS18, CD226, MRPL9,
FBXL7, SMAD7, SERINC5, FAM155A, EEF2K, MCTP2, ZNF488, XKR4, LDB3, PSMD9, TTC9, BBX, ZNF555, ACTBL2, EDARADD, HESC, CAMK2G, MPPED1, NCOA4, RPS6KA2, LRRC23, POU2AF1, ZBTB18, BCL11A, KLHL6,
CD2

Predicted targets, score 90 to 100 (8):
- CBLN1 (cerebellin 1 precursor)
- TRHDE (thyrotropin releasing hormone degrading enzyme)
- DPF3 (double PHD fingers 3)
- ZDHHC17 (zinc finger DHHC-type containing 17)
- PAPPA (pappalysin 1)
- ADGRA3 (adhesion G protein-coupled receptor A3)
- SARAF (store-operated calcium entry associated regulatory factor)
- SLC26A9 (solute carrier family 26 member 9)

Transcript models since retired from RefSeq, score 80 or more (38):
XM_003640569, XM_004937316, XM_004938282, XM_004941945, XM_015275998, XM_015276549, XM_015277331, XM_015281412, XM_015281413, XM_015281416, XM_015281417, XM_015286922, XM_015286924, XM_015287054, XM_015287398, XM_015287981, XM_015287982, XM_015287983, XM_015287984, XM_015287987, XM_015287988, XM_015287990, XM_015288304, XM_015288306, XM_015288307,
XM_015288308, XM_015288309, XM_015288310, XM_015288311, XM_015288313, XM_015288317, XM_015288323, XM_015288442, XM_015288829, XM_015295788, XM_015297371, XM_015301205, XM_416734

microRNA: gga-miR-12235-3p
